Term: 3-methylglutaconic aciduria with deafness, encephalopathy, and Leigh-like syndrome
Species: Homo sapiens
Database: DISEASES (Jensen lab), knowledge channel; confidence from 1 to 5
Description: A 3-methylglutaconic aciduria that has material basis in homozygous or compound heterozygous mutation in the SERAC1 gene on chromosome 6q25.3.
Identifier: DOID:0110001
Synonyms: 3-methylglutaconic aciduria type 6; 3-methylglutaconic aciduria type VI; MEGDEL; MEGDEL syndrome; MGCA6; SERAC1-RELATED DISORDER
Parent terms: is a autosomal recessive disease; is a 3-methylglutaconic aciduria; is a syndrome; is a Leigh disease; is a Deafness

Genes annotated directly (1):
- SERAC1 (serine active site containing 1): confidence 5, MedlinePlus
